Gene set: hsa-miR-1229-3p
Species: Homo sapiens
Database: Harmonizome dataset MiRTarBase microRNA Targets
Link: http://mirtarbase.mbc.nctu.edu.tw/php/detail.php?mirtid=MIRT036258
Set type: microRNA
Association: target gene-microRNA associations from low-throughput or high-throughput microRNA targeting studies
Measurement: association by data aggregation

Genes (134):
SNX12, CTNND1, CSDE1, SLC39A7, BAP1, PHRF1, SUPT5H, OTUD7B, WDCP, PBRM1, FOXP1, HNRNPA3, TUBG1, CTNNBL1, RPL3, CLSTN3, CTDNEP1, IGF2BP1, EPB41L2, STAT5B, PSMC5, SRP72, YWHAZ, KRT28, ZDHHC7,
CPT1B, SPOUT1, PITPNB, ZNF264, TRRAP, CDKN1A, CDC42EP4, CHCHD2, MYDGF, ACOT7, MPP2, ABCC5, RUVBL2, AIF1L, SFPQ, REXO2, TSC22D3, FMNL2, CEP55, PPP4C, RPL7A, NF2, SCAMP5, PRDX4, ACLY,
HNRNPD, ADPRS, LRBA, ZNF687, ITGA5, EIF4G2, FOXK1, OPA3, NXPE3, FEN1, DCTD, TIA1, SORBS3, EEF2, BET1L, KIF24, ERC1, ATP5F1A, CEP350, INO80D, BRD2, SLC16A13, SAE1, RPGRIP1L, SRCAP,
SIK2, RNF40, ARL6IP1, PHGDH, CEP152, PRKRIP1, MED19, EML1, DAG1, DDX23, KDM5C, COIL, KPNB1, CRISP3, NUP210, H4C3, DCAF7, RPS15, NAA50, KMT2D, PHF8, POLR2D, PTBP3, NME2, PHC1,
TUBA1B, MDK, GTF2I, NAPEPLD, NEU3, CPNE1, PTPRF, MAD2L2, GAPDH, RTL6, PAK4, GPI, H3C1, HYPK, SCD, HADHB, AP2M1, CTCF, ZMYM2, HNRNPUL1, CDIPT, MAPKAPK2, VWA8, TNRC6B, ALS2,
SAFB, HNRNPA1, LRIT1, AHCYL1, TARDBP, PPP6R1, TUSC3, INTS10, KCTD15
